# phosphatidylinositol bisphosphate phosphatase activity

Organism: Xenopus laevis
Source: Gene Ontology annotations
Aspect: molecular function
Evidence codes: IEA electronic annotation

Catalysis of the reaction: 1-phosphatidyl-1D-myo-inositol bisphosphate + H2O = phosphatidylinositol phosphate + phosphate.

Genes annotated directly (3):
- inpp5b.L (inositol polyphosphate-5-phosphatase B L homeolog): enables, IEA
- ocrl.L (oculocerebrorenal syndrome of Lowe L homeolog): enables, IEA
- ocrl.S (oculocerebrorenal syndrome of Lowe S homeolog): enables, IEA

Further genes annotated to more specific terms (22):
inpp5j.L, synj1.S, inpp5d.L, synj1.L, mtmr2.S, pip4p1.S, mtmr4.S, mtm1.L, pip4p2.S, mtm1.S, mtmr3.L, fig4.L, pten.L, mtmr2.L, mtmr4.L, inpp4a.S, mtmr1.L, pten.S, pip4p1.L, inpp4a.L, pip4p2.L, mtmr3.S

Identifier: GO:0034593
Synonyms: phosphatidyl-inositol-bisphosphate phosphatase activity
Parent terms: is a phosphatidylinositol phosphate phosphatase activity
Child terms with annotated genes: phosphatidylinositol-3,4-bisphosphate phosphatase activity (4); phosphatidylinositol-3,5-bisphosphate phosphatase activity (10); phosphatidylinositol-4,5-bisphosphate phosphatase activity (11)
